Kinase: RPS6KA1 (ribosomal protein S6 kinase A1)
Species: Homo sapiens
Database: KEA3, Cheng.KSIN library
Content: kinase-substrate interactions compiled by Cheng and colleagues

Substrates (41):
- ZAP70 (zeta chain of T cell receptor associated protein kinase 70)
- ESR2 (estrogen receptor 2)
- ESR1 (estrogen receptor 1)
- MAPK1 (mitogen-activated protein kinase 1)
- STUB1 (STIP1 homology and U-box containing protein 1)
- RANBP3 (RAN binding protein 3)
- NFKBIB (NFKB inhibitor beta)
- CARHSP1 (calcium regulated heat stable protein 1)
- ZYX (zyxin)
- SLC9A1 (solute carrier family 9 member A1)
- RPS6 (ribosomal protein S6)
- CEBPB (CCAAT enhancer binding protein beta)
- METTL1 (methyltransferase 1, tRNA methylguanosine)
- EIF4B (eukaryotic translation initiation factor 4B)
- IRF3 (interferon regulatory factor 3)
- TRIM24 (tripartite motif containing 24)
- GSK3B (glycogen synthase kinase 3 beta)
- FOS (Fos proto-oncogene, AP-1 transcription factor subunit)
- YBX1 (Y-box binding protein 1)
- EEF2K (eukaryotic elongation factor 2 kinase)
- BAD (BCL2 associated agonist of cell death)
- NDRG2 (NDRG family member 2)
- GMFB (glia maturation factor beta)
- VASP (vasodilator stimulated phosphoprotein)
- DEPTOR (DEP domain containing MTOR interacting protein)
- DAPK1 (death associated protein kinase 1)
- ETV1 (ETS variant transcription factor 1)
- CIC (capicua transcriptional repressor)
- PPP1R3A (protein phosphatase 1 regulatory subunit 3A)
- CREB1 (cAMP responsive element binding protein 1)
- RXRG (retinoid X receptor gamma)
- FLNA (filamin A)
- RPTOR (regulatory associated protein of MTOR complex 1)
- NFKBIA (NFKB inhibitor alpha)
- MITF (melanocyte inducing transcription factor)
- ITGB4 (integrin subunit beta 4)
- PRKAR1A (protein kinase cAMP-dependent type I regulatory subunit alpha)
- TSC2 (TSC complex subunit 2)
- HCLS1 (hematopoietic cell-specific Lyn substrate 1)
- MXD1 (MAX dimerization protein 1)
- CCT2 (chaperonin containing TCP1 subunit 2)
